Organism: Homo sapiens
Source: miEAA, GO Annotations indirect mature

microRNAs (57):
hsa-miR-323b-3p, hsa-miR-125b-5p, hsa-miR-597-5p, hsa-miR-22-3p, hsa-miR-140-3p, hsa-miR-6751-5p, hsa-miR-150-5p, hsa-miR-20a-5p, hsa-miR-4698, hsa-miR-17-5p, hsa-miR-583, hsa-miR-1-3p, hsa-miR-199a-5p, hsa-miR-7110-5p, hsa-miR-24-3p, hsa-miR-124-3p, hsa-miR-99a-5p, hsa-miR-130b-3p, hsa-miR-6803-5p, hsa-miR-6826-3p, hsa-miR-6832-5p, hsa-miR-26b-5p, hsa-miR-6507-5p, hsa-miR-7109-3p, hsa-miR-215-5p,
hsa-miR-592, hsa-miR-205-5p, hsa-miR-6810-3p, hsa-miR-330-3p, hsa-miR-149-3p, hsa-miR-548e-5p, hsa-miR-331-3p, hsa-miR-20a-3p, hsa-miR-6752-5p, hsa-miR-143-5p, hsa-miR-301a-5p, hsa-miR-6842-5p, hsa-miR-93-5p, hsa-miR-125a-5p, hsa-miR-33a-3p, hsa-miR-4311, hsa-miR-2113, hsa-miR-4328, hsa-miR-4446-5p, hsa-miR-6835-5p, hsa-miR-149-5p, hsa-miR-4732-5p, hsa-miR-6801-3p, hsa-miR-1276, hsa-miR-143-3p,
hsa-miR-8063, hsa-miR-142-3p, hsa-miR-100-5p, hsa-miR-5701, hsa-miR-192-5p, hsa-miR-3679-3p, hsa-miR-219a-2-3p

microRNA set: Schwann cell differentiation (GO:0014037)
